Organism: Homo sapiens
Source: miEAA, miRPathDB GO Biological process mature

microRNAs (6):
hsa-miR-125b-5p hsa-miR-29a-3p hsa-miR-509-3-5p hsa-miR-4418 hsa-miR-509-5p hsa-miR-18a-5p

microRNA set: B-1 B cell homeostasis
